Organism: Homo sapiens
Source: ChEA3 tissue library, muscle
Content: genes co-expressed with the factor in samples of this tissue

Co-expressed genes (300):
CAMK2N1, MAPK3, GRK5, NKX6-1, FOXF2, MDGA1, TIMP2, PRSS12, RECK, PLEKHO2, HEBP1, MRGPRF, QSOX1, PODN, EPAS1, LRP10, NR2F1, PGM5P4, FGFR1, SSH3, F2RL2, AC234582.1, ETHE1, FOXF1, BASP1,
CLIP3, CABLES1, MAN2B1, TCF21, C1S, SGSH, TMED10P2, ADM, MMP2, PERP, PSG5, LAYN, SOCS1, EPHB6, EVA1B, NAALADL1, GJD3, IGFBP4, FAM86GP, ABCC1, ALKAL1, TPP1, NHLRC4, CYB5R3, LDOC1,
NUMBL, PIP5K1C, PIANP, NPM2, PCDHGA12, RDH10, ITIH5, LTBP4, TWSG1, G6PD, TWIST2, SMPD1, FAM180A, GREM1, PEPD, LRRN4CL, ANKRD53, ADAM33, FBLN5, CDIPT, C1R, PRRT1, GDF10, FAM167B, STXBP1,
TRBV7-9, RARG, TNFSF12, EHD2, CD81, CLDN23, FAM107B, CDC42EP4, NPR2, HPS1, SPON2, RSPO1, TRPV4, NCAM2, OSR2, MXRA8, DIPK1A, ATP6V0CP3, TRBV5-8, SERPING1, LTBR, FEZ1, MGAT4B, ZFP36L2, GJC2,
GPNMB, VAT1, LY6E, HS1BP3, SCPEP1, PLPP3, PCOLCE, TNFRSF1A, SMIM43, SNX33, IL15RA, PLBD2, MOSPD3, GRN, FNDC11, ADAMTS8, CTSK, CEMIP, SCAMP4, MGAT1, GRINA, LITAF, TRADD, MAPK7, TMEM35A,
RPS6KA2, ELANE, USP44, TREML3P, CBLN3, TMEM256-PLSCR3, RIN3, MXD4, WIPI2, CTSA, TNFRSF11B, LLNLR-271C9.1, ZDHHC1, PIK3IP1, EFEMP2, DRAM1, SOD3, C1RL, SLC2A12, SLC45A1, RP5-1024G6.9, CPA6, TOR4A, PRELP, SORBS3,
NBL1, RAB3IL1, RBCK1, MFAP4, ADGRD1, CACNB3, CD44, TMEM240, PPM1M, EMILIN1, MMP17, NIPAL3, MUC1, MTX1LP, SHC3, CREBL2, IRX2-DT, RHOG, CALHM2, PLD2, RP11-848P1.7, C17orf100, RP11-529A4.7, RRAS, PIK3R2,
SHROOM1, KIAA0930, FCGRT, CDC42EP2, GLMP, TSPAN4, GAS6, ATP5PBP5, VAMP4, IKBKG, ABC13-48559800H2.1, CLSTN1, SLC67A1-AS, RARRES1, ATP8B2, ANGPTL2, DEPP1, SLC35B2, NTN1, PRRX2, NADK, FTH1, SLC2A10, TFE3, ITM2B,
EPS8L2, GPR176, NFE2L2, FAM20C, TMEM115, GTF2IP4, IGFBP5, VASN, PSG4, SHKBP1, ARSA, ZDHHC8, CYGB, CDH6, MAN2B2, JDP2, MTX1, NFATC4, RP11-579D7.8, TBC1D2B, GPR108, STEAP1, VSIR, SHISA5, TEX26,
BMP4, FOXQ1, BDKRB2, ZYX, DAP, TPST1, CLIC6, ACKR4, STAT6, TPBG, EML3, NAGPA, SELENOM, IDUA, SDF4, MMP24OS, PDLIM2, TRIP6, GNL1, CDC42EP5, GTF2IP1, CES1, HEXB, CLMB, HGSNAT,
PLPPR2, FGF17, RAB5C, FBLN2, PTDSS1, RASSF2, C9orf50, CRTAP, LAMP1, STOM, UNC119B, HDAC7, METTL27, RAB13, HIGD1AP11, KDSR, LRRC43, MYD88, C17orf58, MINK1, SLC39A13, SDC4, CYBRD1, SWAP70, TOX2,
AC018755.16, CORO1B, NLGN2, FMOD, COL6A2, PGLS, KCND1, GSDMD, BCO1, OSBPL5, GPR137B, SLC8B1, MTMR11, PPP1R12C, ARHGAP20, NAGLU, PCGF2, PLPP1, TAGLN2, RP11-40F6.1, MMP14, BTBD2, SQSTM1, SLC10A3, GSTM5

Transcription factor: HHEX (hematopoietically expressed homeobox)
